# PMC9338292-41467 2022 32098 MOESM13 ESM.xlsx-FigS3m-Up In Both KL And AFF1

Organism: Homo sapiens
Source: Enrichr library Rummagene signatures
Set type: gene sets mined from supplementary tables of open-access papers
Resource: https://rummagene.com/

Labelled up (411):
TMTC1, PGPEP1, TCP11L2, SLC28A3, TMEM61, BAMBI, SPRR2F, RND1, ISG20, LARP6, IL1R2, RAET1L, DMPK, MMP9, DENND2C, MAP1LC3A, CRYBG2, RAB11FIP4, MARCO, SLC9A2, SEMA3B, ABLIM3, SPRR2E, DBP, SPRR2G,
PBXIP1, ARHGAP27, FICD, BNIP3L, CASZ1, FBXL16, SERPINB2, IRAK2, PPARA, NATD1, NPDC1, HDAC9, NOL4L, ARHGEF37, H1-2, FBXW10B, CXCL16, RHPN2P1, JUP, TNFRSF10A, CALCOCO1, GABARAPL1, PPL, ATOSA, SHISA4,
ABLIM2, PLAUR, CEACAM6, C3, RHBDL2, BIRC3, ITGA5, CDKN1C, CEACAM5, APH1B, NR4A1, WFDC5, SLC41A2, CXCL5, ATOSB, MOAP1, LGI2, WIPI1, IL1RN, SLC2A12, PPP2R5B, DUSP10, ATXN1, DYNLT3, FAM131A,
NFKB2, SYNGR3, BTG1, NLRP10, CLCF1, CYLD, FA2H, TP53INP1, PLAAT3, TM4SF19, VWA5A, GCNT2, SOS2, CRB3, FERMT1, TNFAIP2, PARD3B, DCUN1D3, LRAT, DDIT3, SAMD12, ADAMTSL4, LZTS3, ITGB2, TRAF1,
YPEL3, KDM6B, TMEM125, GFPT1, TXNRD1, GLRX, MYCL, PIK3IP1, NFATC2, CDKL5, POLD4, DNAJB9, FBXO32, CLIP4, TPPP, CACFD1, EPHB3, OPTN, KCTD11, CORO2B, AMPD3, HAP1, HMOX1, PLA2G4C, TTC9,
BBC3, TMEM132B, CSF2, COX6B2, PNRC1, CFLAR, CCDC149, SLC6A20, FBXL20, CASP9, IL36RN, CDKN1A, FTH1, DBNDD1, MYO5B, CEACAM7, MPZL3, HEPHL1, MT1X, GOLT1A, SLFN5, MYO5C, KRT15, SACK1E, GAB2,
RAET1E, CEACAM1, MAFF, ATF3, SPRR2D, KLK11, CLIC4, ZFHX2, RHPN2, DNAJB2, TMEM265, RRAD, SLPI, NDRG4, ZEB1, SH3KBP1, LLGL2, TMC7, RALGPS1, SYT14, DOP1B, ATP12A, CGN, SLC17A5, CRCT1,
OSBP2, IL33R, SPRR1B, VLDLR, FNDC4, OSMR, MGAT4A, SCEL, PKIB, HDAC5, ENO2, TP53INP2, CHAC1, PTPRM, CREBRF, CLDN4, KLK7, ABTB2, GPSM1, TSPAN1, SPRR2B, FNIP1, MAST4, NECTIN4, PLXNA3,
CCPG1, TENT5A, TNFSF15, VGLL3, MT2A, CD68, ABCA12, SEZ6L2, PLCXD2, ZNF185, TNFAIP3, RNF208, FLNC, STEAP4, MYCLP1, ERBB3, RAET1G, ZFP36, NIPA1, SERPING1, RIT1, GPRC5A, SELPLG, ADAMTS14, H2AC8,
EEIG1, CXCL6, TRPV3, GIPR, SULT2B1, DSG3, KCNG1, EHF, RASSF5, FOXQ1, SLC35F4, TMEM45B, PSG1, HBP1, L3MBTL4, ZSWIM4, DAPK1, IL1B, MAP2, BMP2, SLC5A1, LMO7, LAMC2, ATP2B4, MUC20,
NRBF2, MAOA, TMPRSS4, PLEKHN1, CCL20, KRT33A, MAP1LC3B2, EPS8L1, TNFRSF10B, FBXO10, CEACAM19, WDR45, MMP10, BHLHE40, STAT5A, CCL5, SMIM14, PSG8, ELF3, KLF9, PLCD1, LRP11, FOLR2, P4HA2, FBXW10,
SLAMF7, PRSS22, CPEB4, SNX24, PSG4, NTN4, TNFRSF10C, BMF, GULP1, PCDH1, H2AC4, TIMP2, RNF223, PSG9, OCLN, PSG3, H2BC13, ICAM1, GPRC5C, ABCD1, LCN2, LDAF1, KPNA7, IRF6, ULK1,
NOD2, RHOF, DHDH, BTG2, GSE1, ITPKC, KYNU, COBL, ZFYVE1, RWDD2A, SEL1L3, PODXL, WASL, SQSTM1, IGFBP3, GPAT3, AGO4, INAVA, SERPINB1, RND3, NFKBIZ, KDM7A, CERCAM, GRHL3, PAOX,
SERPINB9, ATP2C2, PCMTD1, KLF12, MMP1, PSG6, SPRR2A, IL36G, YPEL5, LYST, ATP9A, DSC2, KRT19, TNIP1, GRHL1, EDA2R, SHC2, PRR15, NCF2, MR1, HCAR2, ST6GALNAC2, PPP1R3B, CLDN7, PTPRR,
ZBTB20, MAB21L4, FTL, PTPRH, PSG7, METRNL, CCDC80, TINCR, KRT80, INHBA, HGSNAT, KLK10, PLEKHA7, HBEGF, GLIPR2, CPEB2, COL22A1, SORT1, HID1, KLHL28, ABHD4, ABL2, MXD1, TOX3, CHMP4C,
MAP1LC3B, ZMYND15, H2BC5, B3GNT3, GJB4, GAB4, SLC35D2, LURAP1L, FOLR3, TEC, HCAR3, MINDY2, LAMB3, OVOL1, SESN2, LBH, PRSS8, TNFRSF10D, CLDN1, P4HTM, PAPPA2, TMEM255B, KLHL24, RASGEF1B, AKTIP,
ACP7, CWH43, DSCAM, YPEL2, CCNG2, LAMA3, PRDM1, QPCT, UBL3, GABARAPL3, BICDL2

Study: PMC9338292
